Organism: Caenorhabditis elegans
Source: WormEnrichr library GO Biological Process AutoRIF Predicted zscore
Set type: genes predicted for the term from their co-expression with genes already linked to it

Genes (200):
aat-5 abts-3 acy-2 aex-3 amt-3 apt-9 arcp-1 arrd-6 bug-1 C03H5.6 C26D10.6 cab-1 cah-2 cah-6 cal-4 camt-1 ccb-1 cdka-1 cest-19 cha-1 che-12 cho-1 ckr-2 clh-2 clip-1
cmk-1 cpna-5 daf-37 daf-5 dgk-1 dgk-3 dgk-5 DH11.5 dmsr-1 dmsr-8 dop-1 dop-2 dop-3 dop-5 drn-1 dyn-1 eat-4 egl-2 egl-21 egl-8 exp-2 F10E7.9 F19C6.3 F20A1.4 F21D12.3
F28E10.1 F32B5.7 F54C9.7 F54G2.1 flp-1 flp-9 fmil-1 frm-3 frm-8 frpr-9 gar-1 gar-2 gbb-1 gbb-2 glb-24 glb-25 glc-3 glr-5 gpa-7 gpcp-1 gpr-158 H01G02.3 H10E21.5 hif-1 ida-1
ilcr-1 inx-1 jip-1 jnk-1 jph-1 K02F2.5 K05F1.6 kcc-2 kcnl-1 kcnl-3 kin-1 klp-4 kvs-3 lec-3 lev-10 lgc-39 lgc-46 lgc-56 lgc-58 lge-1 lim-9 lron-5 madd-4 marc-5 mec-1
mfsd-6 mgl-3 mpz-1 nca-2 ncx-4 nep-11 nep-21 nep-26 nhr-1 nlp-14 nlp-8 npr-16 npr-18 npr-2 npr-3 npr-7 nrsn-1 nrx-1 nssp-70 olrn-1 pde-1 pde-4 pdf-1 pdfr-1 pghm-1
pitp-1 plc-1 pll-1 prhg-1 ptl-1 ptp-3 qui-1 rab-3 rbf-1 rga-6 rgs-6 rhgf-1 rimb-1 rpy-1 sad-1 sbt-1 scd-2 seb-3 shk-1 shl-1 shw-1 sipa-1 slo-1 slo-2 snt-1
snt-4 sol-1 srsy-2 sue-1 sul-2 syd-1 T12A7.2 T13H5.1 T28D6.4 T28D6.5 tag-180 tax-6 tbc-16 tbc-8 tmem-132 tom-1 tpa-1 trk-1 trp-2 twk-17 twk-2 twk-43 tyra-3 ubc-17 unc-1
unc-10 unc-103 unc-104 unc-13 unc-14 unc-17 unc-18 unc-2 unc-25 unc-36 unc-41 unc-43 unc-58 unc-7 unc-73 unc-77 unc-79 unc-80 unc-9 VM106R.1 W05H12.1 Y54G2A.26 Y73F8A.5 ZC581.9 ZK265.7

Set: regulation of neurotransmitter receptor activity (GO:0099601)
